Organism: Dictyostelium discoideum
Source: Gene Ontology annotations
Aspect: molecular function
Evidence codes: IBA biological aspect of ancestor; IEA electronic annotation; ISS sequence or structural similarity

Genes annotated directly (1):
- DDB_G0279137: enables, IEA; ISS; IBA

GO term: methylenetetrahydrofolate reductase [NAD(P)H] activity
Catalysis of the reaction: (6S)-5-methyl-5,6,7,8-tetrahydrofolate + NAD(P)+ = (6R)-5,10-methylene-5,6,7,8-tetrahydrofolate + NAD(P)H + H+.
Identifier: GO:0004489
Synonyms: 5,10-methylenetetrahydrofolate reductase (FADH) activity; 5,10-methylenetetrahydrofolate reductase (FADH2) activity
Parent terms: is a oxidoreductase activity, acting on the CH-NH group of donors, NAD or NADP as acceptor
Child terms with annotated genes: methylenetetrahydrofolate reductase (NADH) activity (1)
